visceral heterotaxy 12
Homo sapiens, Alliance of Genome Resources disease annotations

A visceral heterotaxy that is characterized by defects in the asymmetric positioning of visceral organs across the left-right axis, known as laterality defects and that has material basis in homozygous or compound heterozygous mutation in the CIROP gene on chromosome 14q11.

Identifier: DOID:0051026
Synonyms: HTX12; Visceral Heterotaxy 12, Autosomal
Parent terms: is a autosomal recessive disease; is a Visceroatrial Heterotaxy, Autosomal Recessive
Evidence codes: IAGP association of genotype and phenotype

Associated genes (1):
- CIROP (ciliated left-right organizer metallopeptidase): implicated, IAGP
